Organism: Xenopus laevis
Source: Alliance of Genome Resources disease annotations
Evidence codes: IEA electronic annotation

Associated genes (2):
- scn5a.L (sodium channel, voltage gated, type V alpha subunit L homeolog): implicated via orthology, IEA based on SCN5A (Hsa)
- scn5a.S (sodium channel, voltage gated, type V alpha subunit S homeolog): implicated via orthology, IEA based on SCN5A (Hsa)

Disease: Brugada syndrome 1
A Brugada syndrome that has material basis in heterozygous mutation in the SCN5A gene on chromosome 3p22.
Identifier: DOID:0110218
Synonyms: BRGDA1; right bundle branch block, St segment elevation, and sudden death syndrome
Parent terms: is a Brugada syndrome; is a autosomal dominant disease
